Organism: Macaca mulatta
Source: Gene Ontology annotations
Aspect: biological process
Evidence codes: IEA electronic annotation

Genes annotated directly (3):
- TNIP1 (TNFAIP3 interacting protein 1): involved in, IEA
- ZC3H12A (zinc finger CCCH-type containing 12A): involved in, IEA
- TANK (TRAF family member associated NFKB activator): involved in, IEA

Further genes annotated to more specific terms (2):
NOP53 VCP

GO term: positive regulation of protein deubiquitination
Any process that activates or increases the frequency, rate or extent of protein deubiquitination.
Identifier: GO:1903003
Synonyms: positive regulation of deubiquitination; positive regulation of protein deubiquitinylation; positive regulation of protein deubiquitylation; up regulation of deubiquitination; up regulation of protein deubiquitination; up regulation of protein deubiquitinylation
Parent terms: is a regulation of protein deubiquitination; is a positive regulation of protein modification by small protein conjugation or removal
Regulates: positively regulates protein deubiquitination
Child terms with annotated genes: positive regulation of protein K63-linked deubiquitination (2)
